Organism: Saccharomyces cerevisiae
Source: ChIP-Atlas target genes
Method: ChIP-seq peaks within 1 kb of the transcription start site, averaged over public experiments; at most 1,000 genes are listed

Genes ranked by mean peak score (1000):
YNR077C, RAD50, NRD1, YLR162W, YLR161W, YLR159W, YLR156W, RRT15, RPN4, YRA1, UTP5, NCB2, SML1, HUG1, CMP2, HEM4, NTE1, RIM11, PSO2, CIN4, RIM20, CAF20, UBI4, RUB1, RPS27A,
ENT4, TRM11, MSI1, HRP1, RGM1, RPS9A, MOT1, YTM1, FSF1, PMP3, RPS24B, YET3, BDF2, YMR001C-A, MIX17, CDC5, AIM34, GAG1, YLR406C-A, RPL31B, MBF1, BUD7, TAD2, KAR2, RTA1,
RPS0A, SLM4, RPA14, CPR1, TOS3, PTH1, GPI16, ERG9, COS5, SRF1, RPL41B, TMC1, TSA1, TOM40, RAD14, ERG2, RPS29A, TPI1, PGA3, ERG13, HTB2, HTB1, HTA2, BDF1, HIS4,
HHT2, HHF2, ECM33, RPS14A, HOM2, ENT5, YME1, EAF3, TAH11, SSC1, VMA4, MRS2, MIP1, AAR2, MVD1, COQ2, TPS2, TPS1, YPR137C-A, YAR010C, YEL025C, RIP1, YBR090C, TIM12, POL30,
NHP6B, REH1, UGO1, RPL27B, YLR415C, VPS36, PUN1, KIC1, BIG1, RPS4B, MNL1, COS3, COS2, YFL068W, YER190C-B, RPL30, RPL24A, UTP6, RPS18A, CYC1, ANB1, YOL103W-A, YGR038C-A, YPR158C-C, YPL257W-A,
YML040W, YLR256W-A, YLR227W-A, YLR157C-A, YJR026W, YGR027W-A, YER137C-A, YDR365W-A, YDR261C-C, ROT2, OM14, RPL36B, RIM9, ARG7, YJR028W, YDR261C-D, MRPL8, LAS21, GOT1, DLS1, COA3, AAT2, YNL054W-A, YPL257W-B, YOL103W-B,
YML039W, YLR159C-A, YLR157C-C, YLR157C-B, YLR156C-A, YLR154C-H, YJR027W, YER138C, ZEO1, SHR5, UBC12, SPT7, SOD1, ADO1, VMA6, RPL6B, SPG5, SGS1, HSP42, YNL162W-A, RPL42A, RIA1, YNL054W-B, POR1, BUL2,
MET4, LEU4, ZWF1, YCL042W, PDI1, GLK1, UBC8, FAA4, COA6, SOM1, PRB1, PCM1, MPH1, AIM21, NUP192, UTR5, MTC7, HYP2, ANP1, ITR1, UBA1, TRP3, YPR158W-A, YOR142W-A, YMR051C,
YML045W-A, YGR161C-C, YER159C-A, YDR316W-A, YDR098C-A, YBR012W-A, ORM2, DIC1, MMS2, MF(ALPHA)2, YPR137C-B, YDR365W-B, LSC1, ARP8, UBC9, UBC5, TGL2, RIM8, RAD51, PUP3, DMC1, AIM11, YLR227W-B, YPR158W-B, NUP1,
KTR1, YBL111C, MSB2, YOR142W-B, UBC11, YCR108C, SDH9, YML045W, YDR316W-B, FET4, VPS73, RPL28, RPL27A, RPL17B, ATG27, RPL36A, NUP188, CAC2, RPS11B, FMP23, YML133C, YMR050C, YER160C, YHL049C, ESF1,
SPE2, GAL11, QCR7, APA2, DMO1, JHD2, ATP2, YOL038C-A, SDH2, RPS15, RPP2A, RPS23B, NAT3, GPM1, RPS16B, RPL13A, MDY2, PUT2, YPS1, RPL9A, YGR161C-D, YBR012W-B, MRS4, RPL35A, DSK2,
BUL1, RPS25B, YER138W-A, YGR038C-B, YPR202W, YFL064C, RPL33B, RPS17B, ADA2, YDR524C-B, SNA2, AGE1, RTN1, LYS4, YJR029W, YGR027W-B, SLA1, PDR3, LDB7, YOR292C, RPS10A, ARG3, YDR194W-A, REF2, MSS116,
YGL235W, MTO1, ADE57, RPL35B, UTH1, CPP1, MNN2, YDR098C-B, RPL17A, ULA1, LSP1, CCW12, ORM1, NDJ1, ACB1, RPL18A, PMR1, CUP2, SPO24, COM2, RPL42B, DNM1, CCC2, ROM2, ARC18,
RLP24, PAM18, YER189W, MAD1, RPS7A, YKR005C, RSC4, MRPL13, MEH1, NDE1, RPS24A, NUP2, VID22, STP3, RPS22A, RPL39, YBL029C-A, PET9, AAC3, AAC1, SRB2, NCP1, RPL21A, VPS71, RPS27B,
ECM12, YHR214C-C, YHR214C-B, RAD52, NDC1, YDR262W, YLR257W, RPL40A, MLP2, PEX25, CAR1, HNT1, PCL1, ISU1, YRB1, NTH1, YET1, MNR2, DCD1, CHS7, RPS11A, HMX1, ENT2, YHR007C-A, SOD2,
GAT1, FRS2, RPB8, ISU2, HER1, RPS16A, RPL13B, BBC1, YOL166W-A, RPL41A, PIL1, YGR117C, RPS23A, CDC48, YNL208W, RIO2, YDL144C, COP1, RPL19A, YKR041W, TOS4, RPL37A, AIM17, TRM112, FPK1,
SAM35, KSP1, YMR321C, SAM4, HMO1, ARG82, ERG10, PLB3, HTZ1, YMR242W-A, RPL20A, GIP3, GCD6, RPS1A, TIS11, RKM5, MIM1, MDM38, LAG2, TEM1, RPS1B, CDC42, SYH1, MSD1, RPS6B,
RPS6A, TKL1, SPT8, ERG3, YBL071C-B, RPS8A, KTI11, AST1, YPT52, SCM3, RPO21, RBA50, YOR192C-B, YDR034C-D, YPR158C-D, DLD3, AHP1, PEP4, RPL12B, TOR1, ARP3, MIR1, BNA2, RPL15B, TRX3,
AHC2, HSC82, GCV3, MID2, RCK2, IRC20, PCL7, MMF1, YNG1, CYT1, REC8, HAA1, SPT23, RAM2, RPL32, ROX3, NNK1, YAP1801, SOL3, MPC2, YPT31, FIR1, SDH3, MRP8, SFT1,
RPL14A, YAP1, HST3, ERG6, AHC1, SHS1, GCS1, ENO2, ENO1, PMP2, GYP1, GTT3, YNL042W-B, YML119W, RPL16B, RPL11A, PRE2, NDI1, BOP3, ACO2, ACO1, YIL134C-A, VHS2, FLX1, TDH3,
URN1, PIN3, SIS2, AIM29, SRL1, ENV9, PHS1, MRPL49, BCK1, DFR1, MIT1, GCN4, KGD1, ATP1, RGT1, URA4, GND1, UBC1, SDH4, PEX4, TCP1, CCT6, TRR1, RPS5, YDR034C-C,
QCR9, YNL190W, RXT3, RPL31A, PDR5, RIB1, HEK2, TEF2, TEF1, TOM71, DMA1, COX23, STP1, MRPL28, MFA1, RPB7, PDR15, MRP20, FLC1, PDR16, HOG1, ELA1, SDH7, PUP2, GRX2,
EMI1, YLR410W-B, YLR410W-A, YGR161W-B, YGR161W-A, YFL002W-B, YFL002W-A, YDR210W-B, YCL020W, YCL019W, RPT4, GCD1, LYS20, COX5A, COG5, YER137C, RPL24B, YDR261W-A, RSE1, MSS1, MRPL3, GSF2, YGL188C-A, RPS26A, COX4,
RPS26B, IDH2, ILV5, ATG33, CYR1, CTK2, LYS1, YGR130C, FHN1, YBL044W, ECM13, COR1, SMK1, NHP6A, MAK3, YGR174W-A, CBP4, RPS7B, RPN10, NBL1, AIM46, STT3, PIB2, PCL5, RSM19,
MRPS12, DBP6, ALD6, BIO2, SVL3, PHO85, RPL16A, CSM2, UGP1, RPS8B, AST2, AIM26, YML6, RPS17A, PTK2, APS2, SLX8, RPL23B, YPT11, BXI1, VID24, RPL2A, MCM1, ARG80, ARA2,
RAD4, GCG1, YBR196C-B, YBR196C-A, PGI1, SAM3, SER1, RPS30B, FYV12, HOR7, PTP3, HXK2, TIM9, YBL028C, RPL19B, RPL4A, MGA2, DAL3, YKL068W-A, RPS0B, FRE8, YSY6, TOS1, EXO5, MRX19,
AFT1, YPL245W, YDL124W, RBD2, YRF1-8, YRF1-7, YRF1-6, YRF1-5, YRF1-3, YRF1-1, SPO23, ARO4, VPS1, PAP1, RPL26A, ADH1, SFT2, RTG3, RPS21B, LCB3, YDL022C-A, DIA3, MET17, PAR32, DLD1,
RPL33A, ASI1, TIM23, ACC1, YOX1, CUP1-2, CUP1-1, SEC62, NOG1, YOR289W, YHR054C, PRE6, PAD1, NSG2, CUZ1, SNA4, UTP25, NRG1, ICE2, EDS1, YAR1, YML053C, SUR7, HIS2, RPL2B,
YKL096C-B, HTA1, CWP2, YAT1, SLD7, LPL1, CKA2, HEM1, COX20, NUM1, KGD2, YGL081W, MPC1, KXD1, LSB6, GSH1, YPT1, TUB4, TUB3, TUB2, TUB1, UBC6, PRS2, KCC4, AGP1,
YDL012C, YDL009C, GRX6, MRPS18, MCK1, UBC7, UBC13, MAC1, RPL6A, QRI5, MSS51, SLM1, YPR203W, YHR218W, YFL065C, YDR476C, SNF1, JIP4, TKL2, EXG1, PSA1, IDH1, RFA3, CPS1, BTN2,
RPL5, COX11, YPR127W, YGR079W, TWF1, PEX8, PAC10, HSP82, TIM21, RPL26B, GPT2, CCP1, RET1, PTP2, FUN30, ATS1, MRX21, COS6, REG2, REB1, GCV1, DAS2, YJL052C-A, TDH1, YHR020W,
TRF5, TOS6, RPL18B, DED81, YRM1, LCB4, DBF2, TDH2, SFP1, DUS3, YDR124W, MRX18, PRP6, INO2, YLL066C, ECM15, RPL21B, MIG2, GTO3, PGK1, ADP1, RRP40, RIB4, PPM2, YPI1,
SDS23, RPN11, OLE1, TEN1, LOT6, YNL284C-B, YNL284C-A, GIS2, VOA1, RRI2, MCH4, ARL1, ARF3, ARF2, ARF1, TSR1, RPS29B, TMA46, PPT1, ECM3, ASN2, SLU7, VPH2, SBA1, SED1,
FAS2, RBP95, HAP4, RAD7, NPL3, CYM1, VTC3, CTF19, TRK2, NAP1, FMP46, YLR177W, RFX1, TRP1, SOK1, VMA3, MDV1, YER039C-A, HVG1, GLN3, EMG1, RFT1, PIM1, HAP3, MDM35,
DEF1, YHR050W-A, COX6, IES6, GLY1, PGM2, PGM1, RNH201, LAT1, GCD11, YDR169C-A, STB3, BDS1, UBP9, PRC1, LCB1, ARG1, SSL2, CCT2, SEC31, ASF2, RSM24, NGG1, SNF11, IPT1,
YOR008C-A, TIR4, SLG1, YOL097W-A, IDP1, COX9, CBS1, YDR261W-B, KIN2, IOC2, SNQ2, SLO1, ISC10, PDS5, PHO4, SNC2, PDR10, THR1, MAS2, BUD23, ARE1, YLR462W, YEL075C, YKT6, MIA40,
BMH1, TOS2, PET54, TFA2, KEL3, FUM1, VMA9, VAC14, SWC7, STP22, LDB16, IKI3, YDR210W-A, RPL34A, HMF1, YOR192C-A, MDM20, BRX1, HOF1, EIS1, YCR024C-B, SPR2, SAS5, PMP1, SIC1,
EMP46, BOS1, STE18, DIG1, CAM1, YDL007C-A, RPT2, TYW3, MLH2, YPS3, YGK3, RPL25, RPL23A, VHR1, PEX10, COS1, AKR1, CIT1, PEX27, LYP1, BSC4, ALP1, YAR009C, SFL1, RUP1,
TSR4, MIM2, ICT1, ERG27, YNL018C, PUB1, POP5, FUN19, ADK1, RPS19B, URA1, SWC5, SGT2, NOT5, RPL12A, AMD2, CIS3, UPA2, GLC8, ELP6, TRM12, GIS4, RGI2, GDH2, RSR1,
RBG1, FUN12, HHT1, HHF1, IMD3, ATG23, SEC61, CSR1, KRE33, FYV6, EST3, PRE9, PAC1, LSB1, NAG1, IMO32, GSC2, STE23, ECM19, CCW14, YJL028W, YJL027C, RNR2, POP1, ADE12

Factor: TOA2 (transcription initiation factor IIA subunit gamma)
